# GOBP_RESPONSE_TO_DISACCHARIDE

Organism: Mus musculus
Source: MSigDB 2026.2.Mm, GO biological process

response to disaccharide

Members (5):
Calcrl Gria1 Khk Naglu Oxt

Exact source: GO:0034285
